Organism: Homo sapiens
Source: Harmonizome dataset DISEASES Text-mining Gene-Disease Association Evidence Scores
Set type: disease
Association: gene-disease associations from automated text-mining of biomedical literature
Measurement: association by text-mining

Genes (36):
CERS5 TG TPO TRH GPR39 KCNE3 HAT1 SELL ICAM1 KCNAB2 TOX SELE SHBG GHSR TSHR IGFBP5 TCHH SCN4A SDF4 GHRL CPB2 THRB PTH CXCL10 MCM8
HLA-G CADM1 PIDD1 TFPI PER2 IL1B PRL IL6 ALPG ALPP ALPL

Gene set: plummer's disease
